Organism: Macaca mulatta
Source: Gene Ontology annotations
Aspect: molecular function
Evidence codes: IEA electronic annotation

Genes annotated directly: enables, IEA (16):
- ATXN1 (ataxin 1)
- DAZAP1 (DAZ associated protein 1)
- DIS3L2 (DIS3 like 3'-5' exoribonuclease 2)
- FMR1 (Fragile X messenger ribonucleoprotein 1)
- IFIT5 (interferon induced protein with tetratricopeptide repeats 5)
- KHDRBS1 (KH RNA binding domain containing, signal transduction associated 1)
- KHDRBS2 (KH RNA binding domain containing, signal transduction associated 2)
- MCRS1 (microspherule protein 1)
- MSI1 (musashi RNA binding protein 1)
- MSI2 (musashi RNA binding protein 2)
- PABPC1
- PABPC4
- PATL1 (PAT1 homolog 1, processing body mRNA decay factor)
- PNPT1 (polyribonucleotide nucleotidyltransferase 1)
- RBM11 (RNA binding motif protein 11)
- RBMS3 (RNA binding motif single stranded interacting protein 3)

GO term: poly(U) RNA binding
Binding to a sequence of uracil residues in an RNA molecule.
Identifier: GO:0008266
Synonyms: poly(U) binding
Parent terms: is a poly-pyrimidine tract binding
